Organism: Sus scrofa
Source: Gene Ontology annotations
Aspect: biological process
Evidence codes: IBA biological aspect of ancestor; IEA electronic annotation

Genes annotated directly (2):
- SLC25A10 (solute carrier family 25 member 10): involved in, IBA
- UCP2 (uncoupling protein 2): involved in, IEA

GO term: malate transmembrane transport
A process in which a malate ion is transported across a membrane.
Identifier: GO:0071423
Synonyms: malate membrane transport; transmembrane malate transport
Parent terms: is a malate transport; is a carboxylic acid transmembrane transport
